peroxidase activity
Rattus norvegicus, Gene Ontology annotations

Catalysis of the reaction: a reduced substrate + ROOH = an oxidized substrate + ROH + H2O.

Identifier: GO:0004601
Synonyms: peroxidase reaction
Parent terms: is a antioxidant activity; is a oxidoreductase activity, acting on peroxide as acceptor
Child terms with annotated genes: catalase activity (3); glutathione peroxidase activity (26); thiocyanate peroxidase activity (1); phospholipid-hydroperoxide glutathione peroxidase activity (6); fatty acid peroxidase activity (1); NADPH peroxidase activity (1); peroxiredoxin activity (9); peroxynitrite reductase activity (1); lactoperoxidase activity (2); haloperoxidase activity (1)
Aspect: molecular function
Evidence codes: IBA biological aspect of ancestor; IDA direct assay; IEA electronic annotation; ISO sequence orthology; ISS sequence or structural similarity

Genes annotated directly (13):
- Epx (eosinophil peroxidase): enables, IEA; IBA; ISO
- Prdx5 (peroxiredoxin 5): enables, ISO
- Mpo (myeloperoxidase): enables, IDA PMID:12922978; IDA PMID:17363466; IEA; IBA; 1 more
- Prdx1 (peroxiredoxin 1): enables, ISO
- Sesn2 (sestrin 2): enables, ISO
- Gpx8 (glutathione peroxidase 8): enables, IEA; IBA; ISO
- Mb (myoglobin): enables, ISS; ISO
- Pxdn (peroxidasin): enables, IEA; IBA; ISO
- Hbb-b1 (hemoglobin, beta adult major chain): contributes to, ISO
- Hba-a1 (hemoglobin alpha, adult chain 1): contributes to, ISO
- Prdx6 (peroxiredoxin 6): enables, IBA; IEA; ISO
- Hba-a2 (hemoglobin alpha, adult chain 2): contributes to, ISO
- Cygb (cytoglobin): enables, IDA PMID:11320098

Genes annotated directly: enables, IEA; ISO (5):
- Gpx1 (glutathione peroxidase 1)
- Gpx7 (glutathione peroxidase 7)
- Lpo (lactoperoxidase)
- Ptgs1 (prostaglandin-endoperoxide synthase 1)
- Ptgs2 (prostaglandin-endoperoxide synthase 2)

Genes annotated directly: enables, IEA (8):
- Prdx1l1 (peroxiredoxin 1-like 1)
- Gpx6 (glutathione peroxidase 6)
- Gpx5 (glutathione peroxidase 5)
- Duox2 (dual oxidase 2)
- Gpx2 (glutathione peroxidase 2)
- Gpx3 (glutathione peroxidase 3)
- Gpx4 (glutathione peroxidase 4)
- Tpo (thyroid peroxidase)

Shown not to apply (1):
- Duox1 (dual oxidase 1): enables, ISS; ISO

Further genes annotated to more specific terms (25):
- Alox5ap (arachidonate 5-lipoxygenase activating protein)
- Cat (catalase)
- Clic2 (CLIC family member 2)
- Cp (ceruloplasmin)
- Gsta1 (glutathione S-transferase alpha 1)
- Gsta2 (glutathione S-transferase alpha 2)
- Gsta5 (glutathione S-transferase alpha 5)
- Gstk1 (glutathione S-transferase kappa 1)
- Gstm2 (glutathione S-transferase mu 2)
- Gstm7 (glutathione S-transferase, mu 7)
- Gstp1 (glutathione S-transferase pi 1)
- Gstt1 (glutathione S-transferase theta 1)
- Gstt2 (glutathione S-transferase theta 2)
- Gstt3 (glutathione S-transferase, theta 3)
- Ltc4s (leukotriene C4 synthase)
- Mgst1 (microsomal glutathione S-transferase 1)
- Mgst2 (microsomal glutathione S-transferase 2)
- Mgst3 (microsomal glutathione S-transferase 3)
- Mgst3l1 (microsomal glutathione S-transferase 3 like 1)
- Park7 (Parkinsonism associated deglycase)
- Prdx2 (peroxiredoxin 2)
- Prdx3 (peroxiredoxin 3)
- Prdx4 (peroxiredoxin 4)
- Ptges (prostaglandin E synthase)
- Txnrd1 (thioredoxin reductase 1)
